photosensitive trichothiodystrophy 3
Mus musculus, Alliance of Genome Resources disease annotations

A photosensitive trichothiodystrophy that has material basis in homozygous or compound heterozygous mutation in the GTF2H5 gene on chromosome 6q25.3.

Identifier: DOID:0111871
Synonyms: trichothiodystrophy, complementation group A; TTD3; TTDA
Parent terms: is a autosomal recessive disease; is a photosensitive trichothiodystrophy
Evidence codes: IEA electronic annotation

Associated genes (1):
- Gtf2h5 (general transcription factor IIH, polypeptide 5): implicated via orthology, IEA based on GTF2H5 (Hsa)
